Organism: Saccharomyces cerevisiae S288C
Source: Gene Ontology annotations
Aspect: biological process
Evidence codes: IBA biological aspect of ancestor; IDA direct assay; IEA electronic annotation; IGI genetic interaction; IMP mutant phenotype

Genes annotated directly (9):
- CCC1 (Ccc1p): involved in, IEA
- FET3 (ferroxidase FET3): involved in, IMP PMID:16700543; IMP PMID:8293473; IGI with FTR1 PMID:8599111; IMP PMID:8599111; 1 more
- FET4 (Fet4p): involved in, IMP PMID:7929320
- FET5 (ferroxidase FET5): involved in, IDA PMID:9413439; IEA
- FTH1 (Fth1p): involved in, IGI with FET5 PMID:10608875; IDA PMID:9413439; IEA; IBA
- FTR1 (high-affinity iron permease FTR1): involved in, IMP PMID:16700543; IGI with FET3 PMID:8599111; IMP PMID:8599111; IEA; 1 more
- SMF1 (divalent metal ion transporter SMF1): involved in, IBA
- SMF2 (divalent metal ion transporter SMF2): involved in, IBA
- SMF3 (putative divalent metal ion transporter SMF3): involved in, IBA

Complexes and other annotated entities (1):
- FET5-FTH1 high affinity iron exporter complex: involved in, IDA PMID:9413439

Further genes annotated to more specific terms (5):
- MRS3 (Fe(2+) transporter)
- MRS4 (Fe(2+) transporter)
- GMC1 (putative oxidoreductase)
- PUG1 (Pug1p)
- ATM1 (ATP-binding cassette Fe/S cluster precursor transporter ATM1)

GO term: iron ion transmembrane transport
A process in which an iron ion is transported from one side of a membrane to the other by means of some agent such as a transporter or pore.
Identifier: GO:0034755
Synonyms: iron ion membrane transport; transmembrane iron transport
Parent terms: is a iron ion transport; is a monoatomic cation transmembrane transport
Child terms with annotated genes: heme transmembrane transport (1); iron import into the mitochondrion (2); iron ion import across cell outer membrane (2); iron ion import across plasma membrane (3); iron-sulfur cluster transmembrane transport (1)
